GO term: meiotic DNA double-strand break formation involved in reciprocal meiotic recombination
Species: Saccharomyces cerevisiae S288C
Database: Gene Ontology annotations
Description: The cell cycle process in which double-strand breaks are generated at defined hotspots throughout the genome during meiosis I resulting in meiotic recombination. Meiotic recombination is the cell cycle process in which double strand breaks are formed and repaired through a double Holliday junction intermediate.
Identifier: GO:0010780
Parent terms: is a meiotic DNA double-strand break formation; part of reciprocal meiotic recombination
Aspect: biological process
Evidence codes: IMP mutant phenotype

Genes annotated directly (1):
- MRE11 (MRX complex nuclease subunit): involved in, IMP PMID:7625279
